GO term: LPPG:FO 2-phospho-L-lactate transferase activity
Species: Candida dubliniensis CD36
Database: Gene Ontology annotations
Description: Catalysis of the reaction: 7,8-didemethyl-8-hydroxy-5-deazariboflavin + lactyl-2-diphospho-5'-guanosine = coenzyme F420-0 + GMP.
Identifier: GO:0043743
Parent terms: is a phosphotransferase activity, alcohol group as acceptor
Aspect: molecular function
Evidence codes: IEA electronic annotation

Genes annotated directly (1):
- CD36_71090 (uncharacterized protein): enables, IEA
